GO term: transferrin receptor binding
Species: Sus scrofa
Database: Gene Ontology annotations
Description: Binding to a transferrin receptor.
Identifier: GO:1990459
Parent terms: is a signaling receptor binding
Aspect: molecular function
Evidence codes: IBA biological aspect of ancestor; IEA electronic annotation

Genes annotated directly (1):
- HFE (homeostatic iron regulator): enables, IBA; IEA

Genes annotated directly: enables, IEA (6):
- TF (transferrin)
- HJV (hemojuvelin BMP co-receptor)
- CHUK (component of inhibitor of nuclear factor kappa B kinase complex)
- SNX1 (sorting nexin 1)
- SNX4 (sorting nexin 4)
- CD81 (CD81 molecule)
